Organism: Homo sapiens
Source: miEAA, miRTarBase mature

microRNAs (1):
hsa-miR-744-5p

microRNA set: TSPAN17
